myosin VI binding (GO:0070853)
Mus musculus, miEAA, GO Annotations indirect mature

microRNAs (7):
mmu-miR-149-5p mmu-miR-24-3p mmu-miR-340-5p mmu-miR-374b-5p mmu-miR-425-5p mmu-miR-694 mmu-miR-706
